Organism: Nakaseomyces glabratus CBS 138
Source: Gene Ontology annotations
Aspect: molecular function
Evidence codes: IEA electronic annotation

Genes annotated directly (1):
- CAGL0I05104g: enables, IEA

GO term: proline-tRNA ligase activity
Catalysis of the reaction: ATP + L-proline + tRNA(Pro) = AMP + diphosphate + L-prolyl-tRNA(Pro).
Identifier: GO:0004827
Synonyms: prolyl-tRNA synthetase activity
Parent terms: is a aminoacyl-tRNA ligase activity
